# Digoxin

Organism: Homo sapiens
Source: Harmonizome dataset DrugBank Drug Targets
Set type: drug
Association: protein-drug associations by manual literature curation
Measurement: association by literature curation

Digitoxin beta-hydroxylated at C-12. A cardiac glycoside extracted from the foxglove plant, Digitalis lanata, it is used to control ventricular rate in atrial fibrillation and in the management of congestive heart failure with atrial fibrillation, but the margin between toxic and therapeutic doses is small. (Chemical Entities of Biological Interest Ontology, CHEBI_4551)

Genes (15):
- SLCO4A1 (solute carrier organic anion transporter family member 4A1)
- ABCB1 (ATP binding cassette subfamily B member 1)
- SLCO2B1 (solute carrier organic anion transporter family member 2B1)
- CYP3A4 (cytochrome P450 family 3 subfamily A member 4)
- ATP1A1 (ATPase Na+/K+ transporting subunit alpha 1)
- SLCO1A2 (solute carrier organic anion transporter family member 1A2)
- SLCO1B3 (solute carrier organic anion transporter family member 1B3)
- SLCO4C1 (solute carrier organic anion transporter family member 4C1)
- SLC51B (SLC51 subunit beta)
- SLC22A8 (solute carrier family 22 member 8)
- SLC51A (solute carrier family 51 member A)
- SLCO1B1 (solute carrier organic anion transporter family member 1B1)
- SLCO1C1 (solute carrier organic anion transporter family member 1C1)
- CYP11A1 (cytochrome P450 family 11 subfamily A member 1)
- ABCB11 (ATP binding cassette subfamily B member 11)

Link: http://www.drugbank.ca/drugs/DB00390
